HP_EEG_WITH_FRONTAL_EPILEPTIFORM_DISCHARGES
Homo sapiens, MSigDB 2026.2.Hs, Human Phenotype Ontology

EEG with frontal epileptiform discharges. Focal epileptiform EEG discharges recorded in the frontal region. []

Exact source: HP:0033716

Members (8):
- ADGRG1 (adhesion G protein-coupled receptor G1)
- AFG2A (AAA ATPase AFG2A)
- GRIN2A (glutamate ionotropic receptor NMDA type subunit 2A)
- MCCC1 (methylcrotonyl-CoA carboxylase subunit 1)
- PI4KA (phosphatidylinositol 4-kinase alpha)
- SPTAN1 (spectrin alpha, non-erythrocytic 1)
- SRPX2 (sushi repeat containing protein X-linked 2)
- ZFHX3 (zinc finger homeobox 3)
